Organism: Homo sapiens
Source: Harmonizome dataset HMDB Metabolites of Enzymes
Set type: metabolite
Association: protein-metabolite associations by manual literature curation
Measurement: association by literature curation

Genes (42):
ATP11C, PISD, PEMT, ABHD4, PLA2G1B, PLA2G4B, PLA2G2E, PLSCR4, PLA2G6, ATP8B4, ATP8A1, PLA2G2F, PLTP, PLSCR3, ATP11B, ATP10D, PLSCR5, ATP8B2, CEPT1, PLSCR1, PEBP1, PLA2G12B, ATP9A, PLD2, PLA2G10,
ATP8B1, PLA2G4A, ATP10B, ATP11A, PLA2G5, ATP8B3, PLD4, PLSCR2, PLD1, NAPEPLD, PLA2G2D, PEBP4, SELENOI, ATP10A, ATP8A2, PLA2G3, PLD3

Set: PE(22:4(7Z,10Z,13Z,16Z)/22:5(7Z,10Z,13Z,16Z,19Z))
Link: http://www.hmdb.ca/metabolites/HMDB09604
